sulfatide binding
Sus scrofa, Gene Ontology annotations

Binding to sulfatide, also known as 3-O-sulfogalactosylceramide, SM4, or sulfated galactocerebroside. Sulfatide is a class of sulfoglycolipid, which are glycolipids that contain a sulfate group.

Identifier: GO:0120146
Synonyms: 3-O-sulfogalactosylceramide binding; SM4 binding; sulfated galactocerebroside binding
Parent terms: is a glycolipid binding
Aspect: molecular function
Evidence codes: IEA electronic annotation

Genes annotated directly: enables, IEA (5):
- CLN3 (CLN3 lysosomal/endosomal transmembrane protein, battenin)
- CLN6 (CLN6 transmembrane ER protein)
- PPT1 (palmitoyl-protein thioesterase 1)
- TPP1 (tripeptidyl peptidase 1)
- TREM2 (triggering receptor expressed on myeloid cells 2)
